Gene set: Warts
Species: Homo sapiens
Database: Enrichr library DisGeNET
Set type: genes associated with a disease
Resource: https://www.disgenet.org

Genes (19):
- CXCR4 (C-X-C motif chemokine receptor 4)
- DOCK8 (dedicator of cytokinesis 8)
- ECM1 (extracellular matrix protein 1)
- FCN3 (ficolin 3)
- IFN1@ (interferon, type 1, cluster)
- IFNB1 (interferon beta 1)
- IKBKG (inhibitor of nuclear factor kappa B kinase regulatory subunit gamma)
- KRT1 (keratin 1)
- KRT16 (keratin 16)
- KRT9 (keratin 9)
- LATS1 (large tumor suppressor kinase 1)
- PCNA (proliferating cell nuclear antigen)
- PIK3CA (phosphatidylinositol-4,5-bisphosphate 3-kinase catalytic subunit alpha)
- PKHD1 (PKHD1 ciliary IPT domain containing fibrocystin/polyductin)
- STK4 (serine/threonine kinase 4)
- TLR3 (toll like receptor 3)
- TLR9 (toll like receptor 9)
- TMC6 (transmembrane channel like 6)
- TMC8 (transmembrane channel like 8)
